Gene list: integral component of endoplasmic reticulum membrane (GO:0030176)
Species: Caenorhabditis elegans
Database: WormEnrichr library Coexpression Predicted GO Cellular Component 2018
Set type: genes predicted for the term from their co-expression with genes already linked to it

Genes (143):
- coq-5 (2-methoxy-6-polyprenyl-1,4-benzoquinol methylase, mitochondrial)
- Y55F3AM.9 (Ubiquitin carboxyl-terminal hydrolase)
- air-1 (Aurora kinase)
- K07C5.2 (NADP-dependent oxidoreductase domain-containing protein)
- rpt-3 (putative 26S proteasome regulatory subunit 6B)
- acl-6 (Phospholipid/glycerol acyltransferase domain-containing protein;putative glycerol-3-phosphate acyltransferase, mitochondrial)
- pdhk-2 (putative)
- rpn-9 (26S proteasome non-ATPase regulatory subunit 13)
- tpst-1 (Protein-tyrosine sulfotransferase A)
- rpt-1 (26S proteasome regulatory subunit 7)
- fitm-2 (Acyl-coenzyme A diphosphatase FITM2)
- ctns-1 (Cystinosin homolog)
- tin-44 (putative mitochondrial import inner membrane translocase subunit tin-44)
- pst-2 (Adenosine 3'-phospho 5'-phosphosulfate transporter 2)
- Y48G10A.1 (S-formylglutathione hydrolase)
- elo-6 (Long chain fatty acid elongase 6)
- atp-1 (ATP synthase subunit alpha, mitochondrial)
- mrps-15 (Small ribosomal subunit protein uS15m)
- hop-1 (Presenilin hop-1)
- cyb-2.2 (Cyclin N-terminal domain-containing protein)
- bli-4 (Endoprotease bli-4)
- spo-11 (DNA topoisomerase (ATP-hydrolyzing);Meiotic recombination protein spo-11)
- cchl-1 (putative holocytochrome-c-type synthase)
- gld-3 (Defective in germ line development protein 3)
- got-2.1 (Aspartate aminotransferase)
- natb-1 (N-alpha-acetyltransferase 20)
- pacs-1 (Phosphofurin acidic cluster sorting protein 2)
- ima-1 (Importin subunit alpha-1)
- dhod-1 (Dihydroorotate dehydrogenase (quinone), mitochondrial)
- K05C4.5 (WD_REPEATS_REGION domain-containing protein)
- cpr-6 (Cathepsin B-like cysteine proteinase 6)
- trpp-6 (Trafficking protein particle complex subunit 6B)
- pgm-2 (PGM_PMM_I domain-containing protein;Phosphoglucomutase-2)
- acl-11 (Phospholipid/glycerol acyltransferase domain-containing protein)
- fars-1 (phenylalanine--tRNA ligase)
- pbs-4 (Proteasome subunit beta type-2)
- rpn-5 (PCI domain-containing protein)
- ZK858.6 (Transmembrane 9 superfamily member)
- mex-6 (Zinc finger protein mex-6)
- gcst-1 (Aminomethyltransferase)
- gen-1 (GEN1 Holliday junction resolvase homolog)
- zipt-11 (Zinc transporter ZIP11)
- hut-1 (UAA transporter)
- ugtp-1 (UDP-galactose translocator 1)
- xpo-3 (Exportin-T)
- sphk-1 (Sphingosine kinase 1)
- copg-1 (Coatomer subunit gamma;putative coatomer subunit gamma)
- pgap-2 (Post-GPI attachment to proteins factor 2)
- ppgn-1 (AAA+ ATPase domain-containing protein)
- ile-1 (L-type lectin-like domain-containing protein)
- imp-2 (Intramembrane protease 2)
- mppb-1 (Mitochondrial-processing peptidase subunit beta)
- lpd-8
- him-8 (C2H2-type domain-containing protein)
- mpc-1 (putative mitochondrial pyruvate carrier 1)
- C45G9.2 (putative tRNA-dihydrouridine synthase-like protein C45G9.2)
- Y37E3.17 (Dimethylglycine dehydrogenase, mitochondrial)
- fecl-1 (FErroChelatase-Like)
- mars-1 (Methionine--tRNA ligase, cytoplasmic;tRNA-binding domain-containing protein)
- F53F1.3 (NADP-dependent oxidoreductase domain-containing protein)
- deps-1 (P-granule-associated protein deps-1)
- C30F12.2 (ATPase N2B)
- asb-1 (ATP synthase F(0) complex subunit B1, mitochondrial)
- R151.10 (uncharacterized protein)
- pas-2 (Proteasome subunit alpha type-2)
- mrpl-19 (Large ribosomal subunit protein bL19m)
- elo-2 (Long chain fatty acid elongase 2)
- elo-1 (Long chain fatty acid elongase 1)
- pas-4 (Proteasome subunit alpha type-7)
- tut-2 (Cytoplasmic tRNA 2-thiolation protein 2)
- hmgr-1 (3-hydroxy-3-methylglutaryl coenzyme A reductase)
- oma-2 (CCCH-type zinc finger protein oma-2)
- got-2.2 (Aspartate aminotransferase)
- fce-1 (CAAX prenyl protease 1 homolog)
- haf-6 (ABC transporter ATP-binding protein;Mitochondrial potassium channel ATP-binding subunit)
- C05C10.3 (putative succinyl-CoA:3-ketoacid coenzyme A transferase, mitochondrial)
- rad-54.L (DNA repair and recombination protein RAD54-like)
- F44E7.4 (Insulin-degrading enzyme)
- pgs-1 (CDP-diacylglycerol--glycerol-3-phosphate 3-phosphatidyltransferase)
- ufd-3 (PUL domain-containing protein;Ubiquitin fusion degradation protein 3 homolog)
- pgm-1 (phosphoglucomutase (alpha-D-glucose-1,6-bisphosphate-dependent))
- ntp-1 (Nucleoside-triphosphatase ntp-1)
- ddl-3 (TPR_REGION domain-containing protein)
- nmrk-1 (Molybdopterin synthase catalytic subunit)
- pbs-3 (Proteasome subunit beta type-3)
- gpi-1 (Glucose-6-phosphate isomerase)
- cra-1 (N-terminal acetyltransferase B complex subunit NAA25 homolog)
- pas-7 (Proteasome subunit alpha type-3)
- nstp-2 (UDP-xylose and UDP-N-acetylglucosamine transporter)
- nuo-4 (Deoxynucleoside kinase domain-containing protein;NADH dehydrogenase)
- oxa-1 (Membrane insertase YidC/Oxa/ALB C-terminal domain-containing protein)
- prmt-5 (Protein arginine N-methyltransferase 5)
- rde-3 (PAP-associated domain-containing protein)
- zyg-11 (Early embryogenesis protein zyg-11)
- pst-1 (Adenosine 3'-phospho 5'-phosphosulfate transporter 1)
- sod-2 (Superoxide dismutase)
- tufm-2 (protein-synthesizing GTPase)
- Y62E10A.6 (NADPH:adrenodoxin oxidoreductase, mitochondrial)
- arp-1 (Actin)
- cdc-7 (non-specific serine/threonine protein kinase)
- cri-3 (Conserved regulator of innate immunity protein 3)
- C34D4.4 (putative Golgi apparatus membrane protein-like protein C34D4.4)
- eif-2A (Eukaryotic translation initiation factor 2A)
- spsb-2 (SPRY domain-containing SOCS box protein 1)
- bckd-1B (2-oxoisovalerate dehydrogenase subunit beta, mitochondrial)
- asp-4 (Aspartic protease 4)
- nstp-4 (UDP-N-acetylglucosamine/UDP-N-acetylgalactosaminetransporter nstp-4)
- dhs-3 (Protein dhs-3)
- tmem-135 (Transmembrane protein 135 homolog)
- nuaf-7 (Protein arginine methyltransferase NDUFAF7 homolog, mitochondrial)
- pgl-2 (P granule abnormality protein 2)
- imp-3 (IntraMembrane Protease (IMPAS) family)
- pps-1 (Sulfate adenylyltransferase)
- aka-1 (FYVE-type domain-containing protein)
- mrps-18B (28S ribosomal protein S18-2, mitochondrial)
- phb-2 (Mitochondrial prohibitin complex protein 2)
- ima-2 (Importin subunit alpha-2)
- fbxl-3 (Putative RNA-binding protein EEED8.10)
- elo-5 (Long chain fatty acid elongase 5)
- him-3 (HORMA domain-containing protein)
- rad-8 (Reticulon-4-interacting protein 1, mitochondrial)
- sahd-1 (Deoxynucleoside triphosphate triphosphohydrolase sahd-1)
- spn-4 (RRM domain-containing protein)
- pfkb-1.1 (6-phosphofructo-2-kinase domain-containing protein)
- R102.4 (Aromatic amino acid beta-eliminating lyase/threonine aldolase domain-containing protein;Beta_elim_lyase domain-containing protein)
- golg-5 (Golgin-84)
- edc-3 (DFDF domain-containing protein)
- hyl-1 (Ceramide synthase hyl-1;TLC domain-containing protein)
- pigc-1 (Phosphatidylinositol N-acetylglucosaminyltransferase subunit C)
- coq-8 (Atypical kinase coq-8, mitochondrial)
- T02G5.7 (Acetyl-CoA C-acetyltransferase)
- mig-23 (Nucleoside-diphosphatase mig-23)
- clh-5 (Chloride channel protein)
- gna-2 (glucosamine-phosphate N-acetyltransferase)
- mtss-1 (Single-stranded DNA-binding protein, mitochondrial)
- copd-1 (putative coatomer subunit delta)
- popl-7 (Protein kish)
- cox-15 (EOG090X04TT)
- pink-1 (Serine/threonine-protein kinase pink-1, mitochondrial)
- F30F8.9 (Letm1 RBD domain-containing protein)
- sams-3 (putative S-adenosylmethionine synthase 3)
- erfa-1 (Eukaryotic peptide chain release factor subunit 1)
- uba-1 (E1 ubiquitin-activating enzyme)
